lsrB KO iModulon
Escherichia coli K-12 MG1655, iModulonDB, dataset precise1k

Function: lsrB KO and compensatory regulatory changes
Category: Uncharacterized
Method: independent component analysis of an RNA expression compendium
Expression variance explained: 0.03%

Member genes:
- ykgL (b0295): uncharacterized protein YkgL
- yceO (b1058): DUF2770 domain-containing protein YceO
- yneL (b1506): pseudo
- lsrB (b1516): Autoinducer-2 ABC transporter periplasmic binding protein [Carbohydrate transport and metabolism]
- lsrF (b1517): 3-hydroxy-2,4-pentadione 5-phosphate thiolase [Coenzyme transport and metabolism]
- lsrG (b1518): (4S)-4-hydroxy-5-phosphonooxypentane-2,3-dione isomerase [Function unknown]
- tam (b1519): trans-aconitate 2-methyltransferase [Translation, ribosomal structure and biogenesis]
- ymgF (b4520): inner membrane protein that interacts with cell division proteins
